Organism: Mus musculus
Source: Gene Ontology annotations
Aspect: biological process
Evidence codes: IEA electronic annotation; ISO sequence orthology; ISS sequence or structural similarity

Genes annotated directly (1):
- Lcn2 (lipocalin 2): involved in, IEA

Genes annotated directly: involved in, ISS; IEA; ISO (7):
Atp6v0a2 Vma12 Atp6v0d1 Atp6ap1 Atp6v1g1 Vma22 Atp6v1a

Further genes annotated to more specific terms (5):
Foxo1, Nox1, Atg7, Fas, Cav1

GO term: cellular response to increased oxygen levels
Any process that results in a change in state or activity of a cell (in terms of movement, secretion, enzyme production, gene expression, etc.) as a result of a stimulus reflecting an increase in the level of oxygen.
Identifier: GO:0036295
Synonyms: cellular response to raised oxygen levels
Parent terms: is a response to increased oxygen levels; is a cellular response to oxygen levels
Child terms with annotated genes: cellular response to hyperoxia (5)
